# GO0010745 negative regulation of macrophage derived foam cell differentiation

Organism: Mus musculus
Source: miEAA, miRWalk GO mature

microRNAs (5):
mmu-let-7b-5p, mmu-miR-19b-3p, mmu-miR-24-3p, mmu-miR-27a-3p, mmu-miR-33-5p
